Organism: Homo sapiens
Source: Gene Ontology annotations
Aspect: biological process
Evidence codes: ISS sequence or structural similarity

Genes annotated directly (1):
- CXADR (CXADR cell adhesion molecule): involved in, ISS

GO term: AV node cell-bundle of His cell adhesion involved in cell communication
The attachment of an AV node cell to an bundle of His cell via adhesion molecules that results in the cells being juxtaposed so that they can communicate.
Identifier: GO:0086072
Synonyms: atrioventricular node cell-bundle of His cell adhesion involved in cell communication
Parent terms: is a heterotypic cell-cell adhesion; is a cardiac muscle cell-cardiac muscle cell adhesion; part of AV node cell to bundle of His cell communication
